Disease: Radiation Injuries
Species: Homo sapiens
Database: Rat Genome Database disease ontology annotations
Description: Harmful effects of non-experimental exposure to ionizing or non-ionizing radiation in VERTEBRATES.
Identifier: DOID:9000111
Synonyms: Radiation-induced nausea and vomiting; Radiation Injury; Radiation Sickness; Radiation Syndrome
Parent terms: is a Wounds and Injuries
Child terms with annotated genes: Radiation-Induced Neoplasms (2); Experimental Radiation Injuries (28); Cardiotoxicity (37); Radiation Nephropathy (3); radiation-induced lung injury (22)
Evidence codes: EXP inferred from experiment; IDA direct assay; ISO sequence orthology

Genes annotated directly (8):
- BDNF (brain derived neurotrophic factor): treatment, ISO PMID:24333433
- CSF2 (colony stimulating factor 2): ISO PMID:7662961
- GPX3 (glutathione peroxidase 3): treatment, ISO PMID:20105084
- HIF1A (hypoxia inducible factor 1 subunit alpha): treatment, IDA PMID:17340073
- IL1A (interleukin 1 alpha): ISO PMID:7938676
- MIR122 (microRNA 122): EXP from CTD PMID:32422326
- SOD2 (superoxide dismutase 2): EXP from CTD PMID:16540396
- TGFBR2 (transforming growth factor beta receptor 2): ISO PMID:12957270

Further genes annotated to more specific terms (80):
- ABCB1 (ATP binding cassette subfamily B member 1)
- CCN2 (cellular communication network factor 2)
- FASLG (Fas ligand)
- PRKAA2 (protein kinase AMP-activated catalytic subunit alpha 2)
- LCN2 (lipocalin 2)
- PECAM1 (platelet and endothelial cell adhesion molecule 1)
- MAPK1 (mitogen-activated protein kinase 1)
- HBB (hemoglobin subunit beta)
- ENG (endoglin)
- AGTR2 (angiotensin II receptor type 2)
- NOS3 (nitric oxide synthase 3)
- MIF (macrophage migration inhibitory factor)
- SIRT6 (sirtuin 6)
- METTL14 (methyltransferase 14, N6-adenosine-methyltransferase non-catalytic subunit)
- CSF1 (colony stimulating factor 1)
- FTO (FTO alpha-ketoglutarate dependent dioxygenase)
- NOS2 (nitric oxide synthase 2)
- CCL22 (C-C motif chemokine ligand 22)
- VTN (vitronectin)
- ATM (ATM serine/threonine kinase)
- CBLB (Cbl proto-oncogene B)
- NPPB (natriuretic peptide B)
- NRG1 (neuregulin 1)
- CD274 (CD274 molecule)
- PTGS1 (prostaglandin-endoperoxide synthase 1)
- MAPK3 (mitogen-activated protein kinase 3)
- ACACB (acetyl-CoA carboxylase beta)
- IL18 (interleukin 18)
- IL6 (interleukin 6)
- RARG (retinoic acid receptor gamma)
- RAC1 (Rac family small GTPase 1)
- BACH1 (BTB domain and CNC homolog 1)
- SFTPD (surfactant protein D)
- TP53 (tumor protein p53)
- GRK2 (G protein-coupled receptor kinase 2)
- CASP8 (caspase 8)
- MIR208A (microRNA 208a)
- CCL2 (C-C motif chemokine ligand 2)
- C3 (complement C3)
- NOS1 (nitric oxide synthase 1)
- C4BPA (complement component 4 binding protein alpha)
- TGFB1 (transforming growth factor beta 1)
- CXCL8 (C-X-C motif chemokine ligand 8)
- SOD1 (superoxide dismutase 1)
- ALOX5 (arachidonate 5-lipoxygenase)
- SMAD3 (SMAD family member 3)
- CCL17 (C-C motif chemokine ligand 17)
- ACVR2B (activin A receptor type 2B)
- MIR143 (microRNA 143)
- IL10 (interleukin 10)
- CPT1A (carnitine palmitoyltransferase 1A)
- TLR2 (toll like receptor 2)
- CEBPA (CCAAT enhancer binding protein alpha)
- HBEGF (heparin binding EGF like growth factor)
- KCNN2 (potassium calcium-activated channel subfamily N member 2)
- AIF1 (allograft inflammatory factor 1)
- SERPINE1 (serpin family E member 1)
- PCNA (proliferating cell nuclear antigen)
- CASP3 (caspase 3)
- PTGS2 (prostaglandin-endoperoxide synthase 2)
- BMP2 (bone morphogenetic protein 2)
- TNFRSF1A (TNF receptor superfamily member 1A)
- CAPN2 (calpain 2)
- FAS (Fas cell surface death receptor)
- AGTR1 (angiotensin II receptor type 1)
- CASP9 (caspase 9)
- RNF10 (ring finger protein 10)
- IL13 (interleukin 13)
- ACE (angiotensin I converting enzyme)
- IGF2 (insulin like growth factor 2)
- IFNG (interferon gamma)
- CAT (catalase)
- ERCC2 (ERCC excision repair 2, TFIIH core complex helicase subunit)
- IL1B (interleukin 1 beta)
- HMOX1 (heme oxygenase 1)
- CD247 (CD247 molecule)
- BCHE (butyrylcholinesterase)
- TNF (tumor necrosis factor)
- MLYCD (malonyl-CoA decarboxylase)
- AGT (angiotensinogen)
